Hypotension
Homo sapiens, Rat Genome Database disease ontology annotations

Abnormally low BLOOD PRESSURE that can result in inadequate blood flow to the brain and other vital organs. Common symptom is DIZZINESS but greater negative impacts on the body occur when there is prolonged depravation of oxygen and nutrients.

Identifier: DOID:9006024
Synonyms: Low Blood Pressure; Vascular Hypotension
Parent terms: is a artery disease
Child terms with annotated genes: Shy-Drager Syndrome (2); Orthostatic Hypotension (11)
Evidence codes: EXP inferred from experiment; IAGP association of genotype and phenotype; IMP mutant phenotype; ISO sequence orthology

Genes annotated directly (73):
- DRD1 (dopamine receptor D1): EXP from CTD PMID:12946566
- ACE (angiotensin I converting enzyme): EXP from CTD PMID:3544871
- IL1B (interleukin 1 beta): EXP from CTD PMID:15384034
- S100B (S100 calcium binding protein B): ISO PMID:17944636
- VIP (vasoactive intestinal peptide): EXP from CTD PMID:9881641
- GCG (glucagon): EXP from CTD PMID:3277781
- BDKRB2 (bradykinin receptor B2): EXP from CTD PMID:1334354; IMP PMID:9039147
- MAOB (monoamine oxidase B): EXP from CTD PMID:11834493
- ADRA1A (adrenoceptor alpha 1A): ISO PMID:12433595
- AKR1C4 (aldo-keto reductase family 1 member C4): IAGP from ClinVar PMID:28492532
- POR (cytochrome p450 oxidoreductase): ISO PMID:15942020
- IL2 (interleukin 2): EXP from CTD PMID:8635092
- HRH1 (histamine receptor H1): EXP from CTD PMID:2105067
- APLN (apelin): EXP from CTD PMID:30634441
- AAAS (aladin WD repeat nucleoporin): IAGP from ClinVar PMID:11159947
- SPOP (speckle type BTB/POZ protein): IAGP from ClinVar PMID:25741868
- GRIN2B (glutamate ionotropic receptor NMDA type subunit 2B): EXP from CTD PMID:18639534
- PLCD1 (phospholipase C delta 1): susceptibility, ISO PMID:1358065
- ADORA1 (adenosine A1 receptor): EXP from CTD PMID:15641640
- SCNN1G (sodium channel epithelial 1 subunit gamma): EXP from CTD PMID:11463765
- ADORA2A (adenosine A2a receptor): EXP from CTD PMID:15641640
- CTF1 (cardiotrophin 1): EXP from CTD PMID:11304496
- FGF1 (fibroblast growth factor 1): EXP from CTD PMID:9233905
- ADRA2A (adrenoceptor alpha 2A): EXP from CTD PMID:16595736
- GSTM1 (glutathione S-transferase mu 1): ISO PMID:15942020
- PTGER4 (prostaglandin E receptor 4): ISO PMID:15201706
- CRHR2 (corticotropin releasing hormone receptor 2): ISO PMID:11036160
- XDH (xanthine dehydrogenase): ISO PMID:9895379
- TAC1 (tachykinin precursor 1): EXP from CTD PMID:20138590; ISO PMID:18337316
- PRL (prolactin): EXP from CTD PMID:6350720
- CAT (catalase): EXP from CTD PMID:15612528
- LTF (lactotransferrin): EXP from CTD PMID:14563657
- SULT1A1 (sulfotransferase family 1A member 1): ISO PMID:15942020
- AVP (arginine vasopressin): EXP from CTD PMID:11171655
- ADK (adenosine kinase): ISO PMID:9435554
- DRD2 (dopamine receptor D2): EXP from CTD PMID:10626749
- TACR1 (tachykinin receptor 1): ISO PMID:18337316; ISO PMID:19261870
- NPPB (natriuretic peptide B): EXP from CTD PMID:20339970
- CNR1 (cannabinoid receptor 1): EXP from CTD PMID:9888857; ISO PMID:19295473
- HTR1B (5-hydroxytryptamine receptor 1B): EXP from CTD PMID:9109356
- PLAT (plasminogen activator, tissue type): EXP from CTD PMID:1492007
- CRH (corticotropin releasing hormone): EXP from CTD PMID:1320258
- EDN2 (endothelin 2): EXP from CTD PMID:1309933
- KNG1 (kininogen 1): EXP from CTD PMID:10805402
- NISCH (nischarin): EXP from CTD PMID:11486246
- NPPA (natriuretic peptide A): EXP from CTD PMID:2951327
- ADRA1B (adrenoceptor alpha 1B): EXP from CTD PMID:11278430
- PNOC (prepronociceptin): EXP from CTD PMID:10794074
- DBH (dopamine beta-hydroxylase): ISO PMID:12969876
- TACR3 (tachykinin receptor 3): ISO PMID:18650316
- SOD1 (superoxide dismutase 1): EXP from CTD PMID:9024144
- IFNG (interferon gamma): EXP from CTD PMID:3091246
- EDN1 (endothelin 1): EXP from CTD PMID:10399635; ISO PMID:20516397
- ALB (albumin): EXP from CTD PMID:11229087
- POMC (proopiomelanocortin): EXP from CTD PMID:1676337
- INS (insulin): EXP from CTD PMID:1324617
- OXT (oxytocin/neurophysin I prepropeptide): EXP from CTD PMID:11171655
- IL6 (interleukin 6): EXP from CTD PMID:15217654
- HESX1 (HESX homeobox 1): IAGP from ClinVar PMID:19093031
- UCN (urocortin): EXP from CTD PMID:10213916
- EDN3 (endothelin 3): EXP from CTD PMID:1309933
- PLAU (plasminogen activator, urokinase): EXP from CTD PMID:10392865
- GRIA1 (glutamate ionotropic receptor AMPA type subunit 1): EXP from CTD PMID:18639534
- BNC2 (basonuclin zinc finger protein 2): IAGP from ClinVar; IAGP from ClinVar PMID:25741868; IAGP from ClinVar PMID:28492532
- MAOA (monoamine oxidase A): EXP from CTD PMID:11834493
- SLC9A3 (solute carrier family 9 member A3): EXP from CTD PMID:26564064
- PTAFR (platelet activating factor receptor): treatment, ISO PMID:3011900
- AGT (angiotensinogen): EXP from CTD PMID:30634441; ISO PMID:9466969
- REN (renin): EXP from CTD PMID:11171655
- HTR1D (5-hydroxytryptamine receptor 1D): EXP from CTD PMID:9109356
- IL1A (interleukin 1 alpha): EXP from CTD PMID:15384034
- TNF (tumor necrosis factor): EXP from CTD PMID:10379864
- PDYN (prodynorphin): EXP from CTD PMID:1676337

Further genes annotated to more specific terms (11):
- OPRD1 (opioid receptor delta 1)
- MT-ND2 (mitochondrially encoded NADH dehydrogenase 2)
- GNAS (GNAS complex locus)
- CYB561 (cytochrome b561)
- VCP (valosin containing protein)
- HSPA5 (heat shock protein family A (Hsp70) member 5)
- MAPT (microtubule associated protein tau)
- COL4A1 (collagen type IV alpha 1 chain)
- ABCB1 (ATP binding cassette subfamily B member 1)
- OPRM1 (opioid receptor mu 1)
- GNB3 (G protein subunit beta 3)
